# Benign tumor of pancreas

Organism: Homo sapiens
Source: DisGeNET, all sources
Class: Neoplastic Process

Score 0.3 or more (13):
AKT2, APC, BRCA1, BRCA2, CDKN2A, EP300, KRAS, SMAD4, RBBP8, MAP2K4, STK11, TP53, RNF43

UMLS: C0347284
